Organism: Homo sapiens
Source: Enrichr library PFOCR Pathways 2023
Set type: genes read from a pathway figure of a published paper
Resource: https://pfocr.wikipathways.org/

Genes (23):
CD44, EGF, EGFR, IGF1, LAMA4, MMP1, MMP12, MMP13, MMP14, MMP15, MMP16, MMP1A, MMP2, MMP7, MMP9, PLAT, PLAU, PLAUR, PLG, SERPINE2, TIMP1, TIMP2, TIMP3

Set: PMC3514907 F3
Study: PMC3514907
